Organism: Homo sapiens
Source: Harmonizome dataset GO Molecular Function Annotations 2023
Set type: molecular function
Association: gene-molecular function associations from curated gene annotations
Measurement: association by literature curation

Genes (19):
- GABRE (gamma-aminobutyric acid type A receptor subunit epsilon)
- GABRA3 (gamma-aminobutyric acid type A receptor subunit alpha3)
- GABRR1 (gamma-aminobutyric acid type A receptor subunit rho1)
- GABRB3 (gamma-aminobutyric acid type A receptor subunit beta3)
- GABRA5 (gamma-aminobutyric acid type A receptor subunit alpha5)
- GABRA1 (gamma-aminobutyric acid type A receptor subunit alpha1)
- GABRG1 (gamma-aminobutyric acid type A receptor subunit gamma1)
- GABRG2 (gamma-aminobutyric acid type A receptor subunit gamma2)
- GABRB1 (gamma-aminobutyric acid type A receptor subunit beta1)
- GABRD (gamma-aminobutyric acid type A receptor subunit delta)
- GABRA2 (gamma-aminobutyric acid type A receptor subunit alpha2)
- GABRP (gamma-aminobutyric acid type A receptor subunit pi)
- GABRG3 (gamma-aminobutyric acid type A receptor subunit gamma3)
- GABRA4 (gamma-aminobutyric acid type A receptor subunit alpha4)
- GABRR3 (gamma-aminobutyric acid type A receptor subunit rho3)
- GABRR2 (gamma-aminobutyric acid type A receptor subunit rho2)
- GABRB2 (gamma-aminobutyric acid type A receptor subunit beta2)
- GABRA6 (gamma-aminobutyric acid type A receptor subunit alpha6)
- GABRQ (gamma-aminobutyric acid type A receptor subunit theta)

Gene list: GABA-A receptor activity
Combining with the amino acid gamma-aminobutyric acid (GABA, 4-aminobutyrate) to initiate a change in cell activity. GABA-A receptors function as chloride channels. (Gene Ontology, GO_0004890)
Link: http://amigo.geneontology.org/amigo/term/GO:0004890
